# congenital nystagmus

Organism: Rattus norvegicus
Source: Alliance of Genome Resources disease annotations
Evidence codes: IEA electronic annotation

A pathologic nystagmus, present at birth, characterized by involuntary, rhythmic eye movements; oscillations are usually horizontal in direction.

Associated genes (3):
- Ahr (aryl hydrocarbon receptor): implicated via orthology, IEA based on AHR (Hsa), Ahr (Mmu)
- Pax6 (paired box 6): implicated via orthology, IEA based on PAX6 (Hsa)
- Myo7a (myosin VIIA): implicated via orthology, IEA based on MYO7A (Hsa)

Further genes annotated to more specific terms (5):
- Fgf14 (fibroblast growth factor 14)
- Frmd7 (FERM domain containing 7)
- Gpr143 (G protein-coupled receptor 143)
- Robo1 (roundabout guidance receptor 1)
- Slc38a8 (solute carrier family 38, member 8)

Identifier: DOID:9649
Synonyms: infantile nystagmus
Parent terms: is a physical disorder; is a Infant, Newborn, Diseases; is a pathologic nystagmus
Child terms with annotated genes: spinocerebellar ataxia 27A (1); congenital nystagmus 1 (1); congenital nystagmus 6 (1); autosomal recessive congenital nystagmus (1); Foveal Hypoplasia (2)
